Organism: Mus musculus
Source: MSigDB 2026.2.Mm, BioCarta pathways

Members (9):
Cd44 Icam1 Itga4 Itgal Itgb1 Itgb2 Pecam1 Sele Sell

Set: BIOCARTA_LYMPHOCYTE_PATHWAY
Adhesion Molecules on Lymphocyte
